# Leukotriene C4 Synthesis Deficiency

Organism: Homo sapiens
Source: PathWhiz, Enrichment Map gene sets

Genes (29):
- CYP2C8 (cytochrome P450 family 2 subfamily C member 8)
- CYP4F3 (cytochrome P450 family 4 subfamily F member 3)
- PLA2G4B (phospholipase A2 group IVB)
- LTC4S (leukotriene C4 synthase)
- PRXL2B (peroxiredoxin like 2B)
- CYP2B6 (cytochrome P450 family 2 subfamily B member 6)
- GGT1 (gamma-glutamyltransferase 1)
- CYP2U1 (cytochrome P450 family 2 subfamily U member 1)
- CYP4F2 (cytochrome P450 family 4 subfamily F member 2)
- PTGS1 (prostaglandin-endoperoxide synthase 1)
- ALOX12B (arachidonate 12-lipoxygenase, 12R type)
- ALOX15 (arachidonate 15-lipoxygenase)
- EPHX2 (epoxide hydrolase 2)
- GPX1 (glutathione peroxidase 1)
- CYP4A11 (cytochrome P450 family 4 subfamily A member 11)
- CBR1 (carbonyl reductase 1)
- PTGDS (prostaglandin D2 synthase)
- PTGES (prostaglandin E synthase)
- CYP2E1 (cytochrome P450 family 2 subfamily E member 1)
- CYP4F8 (cytochrome P450 family 4 subfamily F member 8)
- PTGS2 (prostaglandin-endoperoxide synthase 2)
- TBXAS1 (thromboxane A synthase 1)
- LTA4H (leukotriene A4 hydrolase)
- AKR1C3 (aldo-keto reductase family 1 member C3)
- ALOX5 (arachidonate 5-lipoxygenase)
- PTGIS (prostaglandin I2 synthase)
- CYP2J2 (cytochrome P450 family 2 subfamily J member 2)
- ALOX12 (arachidonate 12-lipoxygenase, 12S type)
- ALOX15B (arachidonate 15-lipoxygenase type B)

Identifier: PW000118
